Peritonitis
Homo sapiens, Harmonizome dataset DisGeNET Gene-Disease Associations

A gastrointestinal system disease that involves inflammation of the peritoneum resulting from perforation of the gastrointestinal tract, which produces immediate chemical inflammation followed shortly by infection from intestinal organisms. Peritonitis can also result from appendicitis, diverticulitis, strangulating intestinal obstruction, pancreatitis, pelvic inflammatory disease, mesenteric ischemia, intraperitoneal blood, barium, or peritoneo-systemic shunts, drains, and dialysis catheters in the peritoneal cavity. The symptoms include abdominal pain and tenderness, fever, fluid in the abdomen, nausea, vomiting and low urine output. (Human Disease Ontology, DOID_8283)

Link: https://www.disgenet.org/browser/0/1/0/C0031154
Set type: disease
Association: gene-disease associations curated from genetic association studies
Measurement: genetic association by data aggregation from genome-wide association and other genetic association studies

Genes (15):
- BRCA1 (BRCA1 DNA repair associated)
- C5 (complement C5)
- CFB (complement factor B)
- F5 (coagulation factor V)
- FAS (Fas cell surface death receptor)
- FASLG (Fas ligand)
- GSK3B (glycogen synthase kinase 3 beta)
- IFNG (interferon gamma)
- JAK2 (Janus kinase 2)
- MEFV (MEFV innate immunity regulator, pyrin)
- MVK (mevalonate kinase)
- RIPK2 (receptor interacting serine/threonine kinase 2)
- TMEM67 (transmembrane protein 67)
- TNF (tumor necrosis factor)
- TNFRSF1A (TNF receptor superfamily member 1A)
